Set: Hereditary orotic aciduria ORPHA:30
Species: Homo sapiens
Database: Enrichr library Orphanet Augmented 2021
Set type: genes associated with a disease
Resource: http://www.orphadata.org/

Genes (101):
- NUP107 (nucleoporin 107)
- SSBP1 (single stranded DNA binding protein 1)
- RPF2 (ribosome production factor 2 homolog)
- SF3B3 (splicing factor 3b subunit 3)
- ALG8 (ALG8 alpha-1,3-glucosyltransferase)
- NOP58 (NOP58 ribonucleoprotein)
- TSR1 (TSR1 ribosome maturation factor)
- CCT5 (chaperonin containing TCP1 subunit 5)
- RCC1 (regulator of chromosome condensation 1)
- UTP14A (UTP14A small subunit processome component)
- RFC3 (replication factor C subunit 3)
- TMA16 (translation machinery associated 16 homolog)
- ILF2 (interleukin enhancer binding factor 2)
- XPO5 (exportin 5)
- PRPF4 (pre-mRNA splicing tri-snRNP complex factor PRPF4)
- PARPBP (PARP1 binding protein)
- UTP15 (UTP15 small subunit processome component)
- FANCI (FA complementation group I)
- RFWD3 (ring finger and WD repeat domain 3)
- SNRPD1 (small nuclear ribonucleoprotein D1 polypeptide)
- RAN (RAN, member RAS oncogene family)
- TIMM8A (translocase of inner mitochondrial membrane 8A)
- PPAT (phosphoribosyl pyrophosphate amidotransferase)
- DCAF13 (DDB1 and CUL4 associated factor 13)
- GMNN (geminin DNA replication inhibitor)
- PIGW (phosphatidylinositol glycan anchor biosynthesis class W)
- YARS2 (tyrosyl-tRNA synthetase 2)
- GNL2 (G protein nucleolar 2)
- RNASEH2A (ribonuclease H2 subunit A)
- QTRT2 (queuine tRNA-ribosyltransferase accessory subunit 2)
- METTL2A (methyltransferase 2A, tRNA N3-cytidine)
- GTPBP4 (GTP binding protein 4)
- GINS1 (GINS complex subunit 1)
- UMPS (uridine monophosphate synthetase)
- TIPIN (TIMELESS interacting protein)
- SF3A3 (splicing factor 3a subunit 3)
- NUP37 (nucleoporin 37)
- TTF2 (transcription termination factor 2)
- CSTF1 (cleavage stimulation factor subunit 1)
- DDX18 (DEAD-box helicase 18)
- EBNA1BP2 (EBNA1 binding protein 2)
- NOP56 (NOP56 ribonucleoprotein)
- ORC1 (origin recognition complex subunit 1)
- DARS2 (aspartyl-tRNA synthetase 2, mitochondrial)
- AUNIP (aurora kinase A and ninein interacting protein)
- EXO1 (exonuclease 1)
- WDHD1 (WD repeat and HMG-box DNA binding protein 1)
- ERCC6L (ERCC excision repair 6 like DNA helicase)
- EXOSC2 (exosome component 2)
- NIFK (nucleolar protein interacting with the FHA domain of MKI67)
- RAD51 (RAD51 recombinase)
- NIP7 (nucleolar pre-rRNA processing protein NIP7)
- PUM3 (pumilio RNA binding family member 3)
- WDR3 (WD repeat domain 3)
- NUP35 (nucleoporin 35)
- PAICS (phosphoribosylaminoimidazole carboxylase and phosphoribosylaminoimidazolesuccinocarboxamide synthase)
- POLR1B (RNA polymerase I subunit B)
- MAD2L1 (mitotic arrest deficient 2 like 1)
- NDC1 (NDC1 transmembrane nucleoporin)
- DKC1 (dyskerin pseudouridine synthase 1)
- NUP155 (nucleoporin 155)
- NPM1 (nucleophosmin 1)
- RFC5 (replication factor C subunit 5)
- WDR12 (WD repeat domain 12)
- ACTL6A (actin like 6A)
- PUS7 (pseudouridine synthase 7)
- G3BP1 (G3BP stress granule assembly factor 1)
- NUP88 (nucleoporin 88)
- SUPT16H (SPT16 homolog, facilitates chromatin remodeling subunit)
- URB2 (URB2 ribosome biogenesis homolog)
- RUVBL1 (RuvB like AAA ATPase 1)
- MRPL3 (mitochondrial ribosomal protein L3)
- GART (phosphoribosylglycinamide formyltransferase, phosphoribosylglycinamide synthetase, phosphoribosylaminoimidazole synthetase)
- PA2G4 (proliferation-associated 2G4)
- CTPS1 (CTP synthase 1)
- CCT2 (chaperonin containing TCP1 subunit 2)
- NOL11 (nucleolar protein 11)
- MRTO4 (MRT4 homolog, ribosome maturation factor)
- CHEK1 (checkpoint kinase 1)
- CSE1L (chromosome segregation 1 like)
- BRIX1 (biogenesis of ribosomes BRX1)
- GINS3 (GINS complex subunit 3)
- MCM4 (minichromosome maintenance complex component 4)
- MCM10 (minichromosome maintenance 10 replication initiation factor)
- DEPDC1B (DEP domain containing 1B)
- TARS1 (threonyl-tRNA synthetase 1)
- PRIM2 (DNA primase subunit 2)
- POP1 (POP1 ribonuclease P/MRP subunit)
- BMS1 (BMS1 ribosome biogenesis factor)
- CDC6 (cell division cycle 6)
- WDR43 (WD repeat domain 43)
- POLR1C (RNA polymerase I and III subunit C)
- ABCE1 (ATP binding cassette subfamily E member 1)
- TFAM (transcription factor A, mitochondrial)
- PNO1 (partner of NOB1 homolog)
- NOL10 (nucleolar protein 10)
- RARS1 (arginyl-tRNA synthetase 1)
- GINS2 (GINS complex subunit 2)
- EXOSC3 (exosome component 3)
- DDX21 (DExD-box helicase 21)
- ZWILCH (zwilch kinetochore protein)
